recombination nodule
Mus musculus, Gene Ontology annotations

An electron dense structure that is associated with meiotic chromosomes.

Identifier: GO:0005713
Parent terms: is a cellular anatomical structure; part of condensed nuclear chromosome
Child terms with annotated genes: late recombination nodule (1)
Aspect: cellular component
Evidence codes: IDA direct assay

Genes annotated directly (1):
- Msh4 (mutS homolog 4): located in, IDA PMID:27760146

Further genes annotated to more specific terms (1):
- Mlh1 (mutL homolog 1)
